Organism: Homo sapiens
Source: Enrichr library Rare Diseases AutoRIF ARCHS4 Predictions
Set type: genes associated with a disease
Resource: https://amp.pharm.mssm.edu/geneshot/

Genes (200):
ACACA, ACSL3, ADGB, ADGRA3, AFDN, AFF4, ARFGEF2, ARHGAP12, ARHGAP29, ARHGAP5, ARHGEF12, ARMC3, BAIAP2L1, BIRC6, CANX, CARMIL1, CCDC14, CCDC47, CDS1, CELSR1, CFAP43, CFAP52, CFAP54, CFAP65, CFAP69,
CFAP70, CFI, CIMAP3, CKAP5, CLDN1, CLOCK, CLTC, CLXN, CMTM4, CNOT1, CP, CPLANE1, CSNK1A1, CTNNA1, CTNNB1, CTNND1, CTTN, DAG1, DLG1, DLG5, DNAH12, DNAH2, DNAH3, DNAH5, DNAH6,
DNAH7, DNAH9, DNAJC10, DNAJC22, DOCK1, DSG2, DSP, DST, DYNC2H1, EFHC1, EHBP1, EIF4B, EMP2, ENAH, EPS8, ERBB3, ERLIN2, ERMP1, ESRP1, ESRP2, FARP2, FKBP9, FLNB, FNDC3B, FRAS1,
FREM2, FRK, FZD6, GLG1, GNG12, GOLGA4, GOLGB1, GRHL2, GTF2I, HDLBP, HEATR5A, HECTD1, HS2ST1, HUWE1, HYDIN, IARS1, IARS2, INTU, IPO7, JPT2, KCTD3, KIAA1217, KIAA1671, KTN1, LARP4,
LCLAT1, LMAN1, LRATD2, LRBA, LRIG3, LRP11, LRP6, LRPPRC, MAL2, MAP4K3, MCM8, MED13, MRTFB, MUC15, MYO1B, MYO5B, MYO5C, MYORG, NAV2, NCKAP1, NF1, NOMO1, NPEPPS, OCLN, OSBP,
PATJ, PERP, PIK3C2A, PKP4, PLEKHA5, PLOD2, PPP6R3, PRKDC, PTGFRN, PTK2, PTPN11, PTPN13, PTPN14, PTPN3, PTPRK, RAD23B, RANBP2, RDX, RHPN2, RIF1, RP5-862P8.2, RYK, SAXO2, SEC23A, SEPTIN10,
SEPTIN2, SERPINA5, SGMS2, SIX4, SKIC3, SLC12A2, SLC31A1, SLC35F5, SLC38A2, SLC39A14, SLC7A2, SLK, SMAD5, SMARCA1, SNX13, SPAG6, SPATA18, SPTBN1, STT3A, SUN1, TANC1, TASOR2, TBC1D8, TBL1XR1, TEAD1,
TEX9, THADA, TJP1, TM9SF3, TMBIM6, TMED2, TMEM106B, TMEM181, TMEM245, TMEM41B, TMEM45A, TOR1AIP2, TWF1, UBE3C, UGDH, UGGT2, VWA3A, WDFY3, WWC2, XPO1, XPOT, YAP1, ZBBX, ZNF621, ZNF664

Gene set: Meningoencephalocele
